Organism: Homo sapiens
Source: miEAA, NPInter precursor

microRNAs (1):
- hsa-mir-6766

microRNA set: NONHSAG010269
